Disease: Chediak-Higashi syndrome
Species: Homo sapiens
Database: GenCC gene-disease validity submissions
Identifier: MONDO:0008963

Genes (1):
- LYST (lysosomal trafficking regulator): definitive (autosomal recessive, ClinGen) PMID:8896560 PMID:9215679; strong (autosomal recessive, Genomics England PanelApp); strong (autosomal recessive, Labcorp Genetics (formerly Invitae)) PMID:9215679 PMID:11857544; supportive (autosomal recessive, Orphanet) PMID:20368792; 2 more
